enhanced S-cone syndrome
Caenorhabditis elegans, Alliance of Genome Resources disease annotations

A retinal disease that is characterized by early onset night blindness, hypersensitivity to blue light, and in some cases a more general retinal degeneration.

Identifier: DOID:0090059
Synonyms: clumped pigmentary retinal degeneration; ESCS; Favre hyaloideoretinal degeneration; Goldmann-Favre syndrome; retinoschisis with early hemeralopia
Parent terms: is a autosomal recessive disease; is a syndrome; is a retinal degeneration; is a Vision Disorders; is a Hereditary Eye Diseases
Child terms with annotated genes: enhanced S-cone syndrome 1 (2); enhanced S-cone syndrome 2 (1)
Evidence codes: IEA electronic annotation

Associated genes (2):
- fax-1 (Nuclear hormone receptor family member fax-1): implicated via orthology, IEA based on Nr2e3 (Mmu)
- nhr-111 (Nuclear hormone receptor family member nhr-111): implicated via orthology, IEA based on Nr2e3 (Mmu)

Further genes annotated to more specific terms (1):
maf-1
